# Atypical Rett syndrome

Organism: Homo sapiens
Source: Enrichr library Rare Diseases AutoRIF Gene Lists
Set type: genes associated with a disease
Resource: https://amp.pharm.mssm.edu/geneshot/

Genes (62):
AASS, ANKRD31, ARSD, ARX, BDNF, C3, CA1, CACNA1A, CD5, CDKL3, CDKL5, CDKN1A, CHRNA5, DLG4, F2, FOXG1, FOXO3, GABRB3, GAK, GNAO1, GPI, GRIN2B, HEBP1, HOOK1, IGF1,
INS, IQSEC2, IRAK1, KCNB1, KCNH3, KCNQ2, KIT, MARCO, MECP2, MEF2C, MEIS2, MTOR, NAV1, NFE2L2, NOS2, NOVA1, NTNG1, OTC, POMC, PRKD1, PRKN, PSD, PTER, REN, RPS6,
SCARB1, SCN1A, SCN8A, SHANK3, SMAD2, SMAD4, SMC1A, STXBP1, TCF4, TRIO, UBE3A, WDR45
